Organism: Mus musculus
Source: MSigDB 2026.2.Mm, Mammalian Phenotype Ontology

Members (18):
Actn4, Anks6, Atp11a, Cmip, Cog6, Coro1c, Ift88, Megf8, Mgrn1, Pitx2, Plxnd1, Prmt7, Rpgrip1l, Setd5, Slc5a7, Syt1, Traf6, Zmynd11

Gene list: MP_ABNORMAL_CORONARY_SINUS_MORPHOLOGY
any structural anomaly of the short trunk that recieves most of the cardiac veins carrying the blood from the myocardium and delivers it to the right atrium, with the sinoatrial connection occurring between the inferior vena cava and the atrioventricular orifice
Exact source: MP:0010436
